Relations of Homo sapiens MID1IP1 in MSigDB transcription factor motif sets, through Pathway Commons

MID1IP1 has its expression controlled by ATF2; EGR1; EGR2; EGR3; HIF1A; MAX; MEF2A; MYC; NFIL3; NHLH1; NR1H3; PAX2; RXRB; SP1; STAT3; TCF3; ZEB1; ZIC1.